# regulation of mitotic cytokinesis

Organism: Nakaseomyces glabratus CBS 138
Source: Gene Ontology annotations
Aspect: biological process
Evidence codes: IEA electronic annotation

Any process that modulates the frequency, rate or extent of mitotic cytokinesis.

Genes annotated directly (2):
- CAGL0E05720g: acts upstream of or within, IEA
- CAGL0I09064g: acts upstream of or within, IEA

Further genes annotated to more specific terms (13):
- CAGL0G02805g
- CNA1
- CAGL0K06699g
- CAGL0M10153g
- SLT2 (mitogen-activated serine/threonine-protein kinase SLT2)
- CAGL0H07535g
- CAGL0I09218g
- TEM1 (Ras family GTPase TEM1)
- CAGL0J11638g
- CAGL0M11968g
- RIM15 (protein kinase RIM15)
- CAGL0G03047g
- RHO1 (Rho family GTPase RHO1)

Identifier: GO:1902412
Synonyms: regulation of cytokinesis after mitosis
Parent terms: is a regulation of cytokinesis
Regulates: regulates mitotic cytokinesis
Child terms with annotated genes: negative regulation of mitotic cytokinesis (3); regulation of mitotic cytokinetic process (12); positive regulation of mitotic cytokinesis (9)
